Organism: Homo sapiens
Source: Enrichr library PFOCR Pathways 2023
Set type: genes read from a pathway figure of a published paper
Resource: https://pfocr.wikipathways.org/

Genes (12):
VCAM1 MITF PAX3 PECAM1 BCL2 ICAM3 DCT CXCR4 TEC SOX10 TYR ICAM1

Set: PMC4053266 F3
Study: PMC4053266
